GO term: autophagosome-endosome fusion
Species: Homo sapiens
Database: Gene Ontology annotations
Description: The process in which an autophagosome fuses with an endosome to create an intermediate autophagic organelle called amphisome.
Identifier: GO:0061910
Parent terms: is a vesicle fusion; part of macroautophagy
Aspect: biological process
Evidence codes: IBA biological aspect of ancestor; IDA direct assay

Genes annotated directly (1):
- RUBCNL (rubicon like autophagy enhancer): involved in, IDA PMID:28306502; IBA
